filopodium
Bos taurus, Gene Ontology annotations

Thin, stiff, actin-based protrusion extended by the leading edge of a motile cell such as a crawling fibroblast or amoeba, or an axonal or dendritic growth cone, or a dendritic shaft.

Identifier: GO:0030175
Parent terms: is a actin-based cell projection
Child terms with annotated genes: filopodium membrane (11); filopodium tip (14)
Aspect: cellular component
Evidence codes: IBA biological aspect of ancestor; IEA electronic annotation; ISS sequence or structural similarity

Genes annotated directly (11):
- ACTA1 (actin alpha 1, skeletal muscle): located in, ISS (part of mesenchymal stem cell)
- ACTA2 (actin alpha 2, smooth muscle): located in, ISS (part of mesenchymal stem cell)
- ACTC1 (actin alpha cardiac muscle 1): located in, ISS (part of mesenchymal stem cell)
- ACTG2 (actin gamma 2, smooth muscle): located in, ISS (part of mesenchymal stem cell)
- CXADR (CXADR Ig-like cell adhesion molecule): located in, ISS
- EZR (ezrin): is active in, IBA
- GPM6A (glycoprotein M6A): is active in, IBA | located in, ISS; IEA
- KITLG (KIT ligand): located in, ISS; IEA
- MTM1 (myotubularin 1): located in, ISS; IEA
- RDX (radixin): is active in, IBA
- VIL1 (villin 1): located in, ISS; IEA

Genes annotated directly: located in, IEA (28):
- ABI1 (abl interactor 1)
- ABI2 (abl interactor 2)
- ACTN2 (actinin alpha 2)
- ADGRA2 (adhesion G protein-coupled receptor A2)
- B4GALT1 (beta-1,4-galactosyltransferase 1)
- BAIAP2 (BAR/IMD domain containing adaptor protein 2)
- CD302 (CD302 molecule)
- DAG1 (dystroglycan 1)
- DYNC1H1 (dynein cytoplasmic 1 heavy chain 1)
- DYNC2I2 (dynein 2 intermediate chain 2)
- ENAH (ENAH actin regulator)
- FARP1 (FERM, ARH/RhoGEF and pleckstrin domain protein 1)
- FSCN1 (fascin actin-bundling protein 1)
- IGF2BP1 (insulin like growth factor 2 mRNA binding protein 1)
- INPPL1 (inositol polyphosphate phosphatase like 1)
- IQGAP2 (IQ motif containing GTPase activating protein 2)
- MYO1G (myosin IG)
- MYO3A (myosin IIIA)
- MYO6 (myosin VI)
- NF2 (NF2, moesin-ezrin-radixin like (MERLIN) tumor suppressor)
- NGDN (neuroguidin)
- NHERF1 (NHERF family PDZ scaffold protein 1)
- PODXL (podocalyxin like)
- SHTN1 (shootin 1)
- TENM2 (teneurin transmembrane protein 2)
- TWF2 (twinfilin actin binding protein 2)
- UTRN (utrophin)
- VASP (vasodilator stimulated phosphoprotein)

Genes annotated directly: is active in, IBA | located in, IEA (5):
ERMN, MSN, MYO10, PALM, PPP1R9B

Genes annotated directly: located in, IEA; ISS (4):
- CDK5 (cyclin dependent kinase 5)
- RIPOR2 (RHO family interacting cell polarization regulator 2)
- SPEF1 (sperm flagellar 1)
- TUBB3 (tubulin beta 3 class III)

Further genes annotated to more specific terms (18):
FMR1, SYNE2, GAP43, CIB1, CIB2, FZD9, CIB3, TBC1D10C, MORN4, ANTXR1, EPHB1, ITGA3, MYO5A, AVIL, ABITRAM, ARF6, OSBPL3, MYO3B
